Organism: Homo sapiens
Source: ChEA3 tissue library, heart
Content: genes co-expressed with the factor in samples of this tissue

Co-expressed genes (300):
HAUS3, ERO1B, MARCHF1, ZNF441, WAS, BCL2L15, MORN3, OR4A14P, TMEM132E, TUBBP1, XAGE5, RPL9P18, MYL12AP1, HOXC10, NAP1L6P, DIS3, SLC11A1, THAP7, ZNF670-ZNF695, STAT5A, RP11-553P9.1, ACSL6, TCAF2, GRIP1, HEATR4,
FDXR, MYO3A, WASHC2FP, NLRX1, OMA1, MTND6P4, SNRNP40, TRAPPC11, ENTR1, ZNF969P, DTX2, C18orf54, CH17-472G23.2, PDAP1, UEVLD, CRBN, CCDC117, TCOF1, ATXN1L, PDCD10, CMC2, MAML1, SLC4A4, FAAP20, CHAF1A,
COPS3, SYMPK, DPP9, KNG1, RNMT, DENND3, ZDHHC21, DOCK4, SART3, TUBGCP6, RPA1, ELP2, CHAC1, MTREX, SPOP, RBM4, KIF11, IAH1, TASOR2, TTBK2, PITRM1, YIPF3, RRM1, UBFD1, ITPR2,
HAGH, MTND5P10, NCOA7, KCNJ2, VPS53, DYM, AHSA1, RALBP1, SOX4, H2AC11, RBM12B, CUL3, SETSIP, P2RY1, RALGAPB, RSU1, TOR1AIP2, ZNF136, PROX1, GSTK1, SAP18, PM20D2, CD46, MIEF1, ZBTB37,
DHX15, IGF1R, BAZ2B, WASF2, HM13, TAF1D, DHFR, SBF2, ZEB1, SF1, GPR176, C19orf25, MDN1, GJC1, P3H1, RPP14, WDR26, IRS4, UBE2I, GNL3, TMEM107, USP47, DMXL1, RBM3, SIK3,
MRAS, CCT3, OSMR, PCSK5, C6orf62, LYZ, TSLIG1, MCAM, IGHVII-30-43, CAPZA2, NUSAP1, GNPTAB, RPL17, LETM1, STIM1, FLOT2, CINP, TSC22D1, MKI67, SNHG32, CNOT1, MORF4L2, NOP56, ACAT1, NSD1,
HBA1, KPNB1, EIF4A1, RPS11, CLU, PTPRJ, CIRBP, UQCRC2, MCM4, ADD3, ERICH3, GABARAP, TMEM59, HUWE1, RPL3, RPL36, U2AF1L4, UBAP2L, HLA-B, CAP1, PRKAR1A, CCDC9, HINT3, RABGGTB, FANCG,
ZNF540, CTNNB1, RPGRIP1, MTHFR, HPGDS, WDR74, MPL, AFMID, RNF25, SPAG7, LAIR1, RPL27A, RPL13A, ZNF235, CXCL10, TRIM63, HELZ2, THYN1, FDXACB1, ZNF34, RP5-874C20.8, EFHB, ACAD11, RPS7, ZNF221,
LY86, TTC21A, LRP5L, C11orf91, KALRN, POLM, DPEP2, HELQ, DNAJC17, RNF122, MTND4P12, PLA2G4B, AL590235.1, CNR2, TASL, DDX24, ATF4P4, DNAAF3, ZNF696, UCP1, HSD17B7P2, ZBTB17, SUGP1, MAGOH, SHF,
CCDC142, FGD2, ANKZF1, GADD45B, PPP1R3E, ZNF879, CTC1, GPR34, DGKD, C10orf62, MTHFD2P1, RBMX, CCDC47, VAV1, ANKRD44, CD3G, PRRG2, FOLR2, AC074367.1, KAT5, RPL7AP64, GAPDHP68, ZC2HC1C, RBM14-RBM4, RP11-618P17.4,
IL32, CTD-2583A14.10, RP11-540D14.8, SMIM11B, HNRNPA1P12, RP11-293B7.1, RP11-154D6.2, IL10, ACTL10, NRGN, U91328.2, TMEM176B, PMS2P2, RP11-449L13.2, AC004386.4, RP11-403I13.10, ELL2P1, RPL10P5, ZNF622, HIGD2B, ACTN2, SYTL3, RP11-665C16.1, UBQLN3, CTD-2192J16.24,
RP4-613B23.5, DPF3, ZMYND15, CXCL3, ITM2A, HCST, UBTFL6, PMF1-BGLAP, PRCC, UBTFL9, AL590762.11, INTS9, PTPRM, SLC46A2, NXNL1, WHAMM, ING4, NFKB1, MS4A10, RP11-497H16.8, ASIC4, RPL4, RP11-108F13.2, SDR42E2, PMS2P7

Transcription factor: ZNF274 (zinc finger protein 274)
